Transcription factor: POU5F1B (POU class 5 homeobox 1B)
Species: Homo sapiens
Database: ChEA3 tissue library, urinary
Content: genes co-expressed with the factor in samples of this tissue

Co-expressed genes (300):
RP11-15G8.1, NPFFR1, ZNF665, RP11-307A17.2, MEFV, TCF23, ZKSCAN3, OR7D2, RP11-74M13.4, KIR3DX1, FAM9B, RP11-624J6.2, PCDHA9, C4orf36, TTC16, SLC26A8, GSG1, FAM9C, CEACAM22P, RP5-1000K24.2, OR7E94P, TOGARAM2, SLC24A4, PRSS40A, CYSLTR1,
L2HGDH, CFAP107, MOGAT3, MYT1L, PRLHR, RP11-111M22.2, ACBD7, EYS, SLC27A5, ZNF788P, SVOP, CTB-134H23.3, RNF222, GYG2P1, RP11-809N15.3, HERC2P8, CLLU1, SAG, GPR82, PRR19, NWD1, NOS2P3, OR4A14P, RP11-10O17.1, GRAMD4P3,
KCNA7, ZNF490, SLC4A8, CTC-539A10.7, HERC2P5, GNRHR2, RP11-566K19.12, FTO, SLCO1A2, RP11-169L17.3, CTCFL, CNR2, MS4A10, SLIRP-OT1, FAM186A, LRRC57, RPL29P25, CFAP54, TMEM236, TBC1D8B, FAM221A, AP4S1, C2orf81, ZNF843, AGBL1,
RBM22P2, LDHBP1, RP1-34L19.1, ELOCP33, XKR9, ZNF556, RP11-586D19.1, TMEM182, LRRTM4, OTUD6A, SV2C, CCDC27, CCR4, CTD-2521M24.4, OLA1P3, RP11-58E21.1, ZNF273, OPRD1, CHRNB4, ADAM3A, USP26, IHO1, LRTOMT, XAGE5, CRYBB2P1,
IARS2P1, ZNF347, DCDC1, PARP15, MYH7B, CIBAR1P2, HELB, HNRNPA1P54, VWC2, CTD-2206N4.4, ZBTB8B, GABRG3, CHST6, MAP1LC3C, RP11-331G2.6, RP11-339B9.1, GALR1, CIMIP5, SLC25A45, KCTD19, PCDHA4, KIAA2012, MGAT4C, AF111168.1, BNIP3P28,
BLOC1S6, CSTL1, RP11-153M7.3, FFAR4, PABIR3, PXMP4, ZNF774, NEK5, CDKL5, CA5B, TMEM212, ZNF470, XPNPEP3, CEACAM8, LCTL, PLEKHD1, GRAMD4P7, RP11-386I23.1, ABHD18, C5AR2, WDR93, C12orf76, TERB1, ZNF674, COL28A1,
RP11-266L9.1, MRPS17P1, RP11-153I24.5, TMPRSS12, MED9, CASP16P, ASMT, XKR4, TCEANC2, KCNB1, CYP1A2, PCDHGA6, DPY19L2P2, ANKRD30B, PCDHB1, NLRP12, WHAMMP2, KIF6, ZNF793, DNAAF1, MYCBPAP, FBXO48, CNDP1, IL23R, HOATZ,
KLRD1, PCDH11Y, GLIPR1L2, RP11-390M11.1, PAAF1, HTN3, KIAA1328, RP11-231P20.6, CFAP97D1, RILPL2, PDE6A, NIBAN3, LDHAL6CP, LGI1, CTRC, KRT42P, SULT1B1, REDIC1, PACRGL, HTN1, MTO1, LRRD1, ABHD1, C8orf34, CEP43,
TMEM239, KCNE4, AGBL2, AC008132.13, PTGES3L, ZNF169, RP11-730A19.5, RP1-274L7.4, PPP5D1P, RP11-805L22.2, LRRC74B, OR51E2, ORC4, CACNG8, SLC19A4P, SPP2, CELP, GOLGA6L22, ASB3, GFOD2, MORC4, RNF115, C1orf141, CRX, WDR31,
WDPCP, ZC3H12D, ADGRD2, C1orf167, CYB5R5, LINC03042, MOBP, PGM5P2, SLC52A1, RP11-270M14.1, ZNF726, STK31, BEND2, CTD-3006G17.2, ADAMTSL3, ZNF26, DYDC1, TCTN1, RP11-310N16.1, FAM74A4, TSSC2, HCN1, METTL21A, CCDC122, PCDHGA8,
AGBL4, HNRNPA1P40, WTIP, SYCP1, WBP2NL, MTFMT, CDHR4, CDC20B, FADS6, STRC, ASZ1, CD300LG, MLANA, ATCAY, LLNLF-187D8.1, RPS6KA5, TYR, NLRP8, CCDC81, DAND5, RP11-570L14.1, FRMPD2, CTC-281F24.3, CEP126, OPHN1,
CLN3, SPMIP5, ASB18, LPO, CA6, BCL2L15, GPR26, BCL2L14, SLC35A3, ATP1B4, LY9, PRORY, RAD51D, PRR23C, CORIN, CCDC30, MANSC1, SFT2D2, DRAXIN, KCNG4, FRRS1L, CSPG4P12, HTRA4, GRM6, FAM241A
